# TG(22:5(7Z,10Z,13Z,16Z,19Z)/18:1(11Z)/22:6(4Z,7Z,10Z,13Z,16Z,19Z))

Organism: Homo sapiens
Source: Harmonizome dataset HMDB Metabolites of Enzymes
Set type: metabolite
Association: protein-metabolite associations by manual literature curation
Measurement: association by literature curation

Genes (34):
- APOA1 (apolipoprotein A1)
- APOA4 (apolipoprotein A4)
- APOA5 (apolipoprotein A5)
- APOB (apolipoprotein B)
- APOC3 (apolipoprotein C3)
- APOE (apolipoprotein E)
- CD36 (CD36 molecule (CD36 blood group))
- CEL (carboxyl ester lipase)
- CES1 (carboxylesterase 1)
- CETP (cholesteryl ester transfer protein)
- CPT1A (carnitine palmitoyltransferase 1A)
- CPT1B (carnitine palmitoyltransferase 1B)
- CPT2 (carnitine palmitoyltransferase 2)
- DGAT1 (diacylglycerol O-acyltransferase 1)
- DGAT2 (diacylglycerol O-acyltransferase 2)
- LIPA (lipase A, lysosomal acid type)
- LIPC (lipase C, hepatic type)
- LIPE (lipase E, hormone sensitive type)
- LIPF (lipase F, gastric type)
- LIPG (lipase G, endothelial type)
- LPL (lipoprotein lipase)
- MGLL (monoglyceride lipase)
- MOGAT1 (monoacylglycerol O-acyltransferase 1)
- MOGAT2 (monoacylglycerol O-acyltransferase 2)
- MOGAT3 (monoacylglycerol O-acyltransferase 3)
- MTTP (microsomal triglyceride transfer protein)
- P4HB (prolyl 4-hydroxylase subunit beta)
- PLB1 (phospholipase B1)
- PNLIP (pancreatic lipase)
- PNLIPRP1 (pancreatic lipase related protein 1)
- PNLIPRP2 (pancreatic lipase related protein 2 (gene/pseudogene))
- PNPLA3 (patatin like domain 3, 1-acylglycerol-3-phosphate O-acyltransferase)
- PNPLA4 (patatin like domain 4, phospholipase and triacylglycerol lipase)
- SLC27A1 (solute carrier family 27 member 1)

Link: http://www.hmdb.ca/metabolites/HMDB55832
